Organism: Drosophila melanogaster
Source: FlyEnrichr library GO Biological Process 2018
Set type: genes annotated to a Gene Ontology biological process

Genes (106):
alph, alpha-Man-IIa, alpha-Man-IIb, AMPKalpha, Atg4a, awd, Bub1, BubR1, Cam, CaMKII, CanA-14F, CG12069, CG12078, CG12091, CG13197, CG17528, CG17746, CG1827, CG2975, CG34056, CG7115, CG7156, CG7236, CG7378, CG8475,
CG8584, CG9222, CG9536, CkIalpha, dco, Ddr, Dyrk2, Fak, Fcp1, fdl, FER, GckIII, Gcn2, gek, Gprk1, Gprk2, gskt, hep, Ilk, InR, Ire1, LIMK1, lok, Loxl1, Loxl2,
mei-41, Mkk4, MKP-4, Mos, Mppe, Mps1, mRNA-cap, msn, mtm, mts, Nil, ninaA, ninaC, Nrk, Pak3, PhKgamma, PIG-K, PIG-T, PIG-U, Pitslre, Pka-C1, Pka-C2, Pka-C3, Pngl, polo,
Pp1alpha-96A, Pp2B-14D, Ppm1, PpN58A, primo-1, primo-2, Prp4k, Ptp36E, puc, puf, put, Pvr, S6KL, SAK, Shark, Snrk, Ssu72, Stt3B, Su(var)3-9, Sur-8, Taf1, Tao, Tcs5, tefu, temp,
ttm50, ubl, Ublcp1, wdb, Wee1, xit

Set: mnb
